microRNA set: olfactory lobe development (GO:0021988)
Species: Mus musculus
Database: miEAA, GO Annotations indirect mature

microRNAs (26):
mmu-miR-1187, mmu-miR-1198-5p, mmu-miR-184-3p, mmu-miR-1943-5p, mmu-miR-1b-5p, mmu-miR-297b-3p, mmu-miR-466a-3p, mmu-miR-466a-5p, mmu-miR-466b-3p, mmu-miR-466c-3p, mmu-miR-466d-3p, mmu-miR-466d-5p, mmu-miR-466e-3p, mmu-miR-466e-5p, mmu-miR-466i-5p, mmu-miR-466k, mmu-miR-466l-5p, mmu-miR-466m-3p, mmu-miR-466n-5p, mmu-miR-466o-3p, mmu-miR-466p-3p, mmu-miR-466p-5p, mmu-miR-467g, mmu-miR-511-3p, mmu-miR-5125,
mmu-miR-883a-5p
